Organism: Dictyostelium discoideum
Source: Gene Ontology annotations
Aspect: cellular component
Evidence codes: IBA biological aspect of ancestor; IEA electronic annotation; ISS sequence or structural similarity

Genes annotated directly (5):
- DDB_G0275127 (hypothetical protein): part of, IBA
- DDB_G0279565 (hypothetical protein): part of, IBA
- DDB_G0290591 (winged helix DNA-binding domain-containing protein): part of, IEA; IBA
- gtf3c5: part of, IEA; ISS; IBA
- TFIIIC3: part of, ISS; IBA

GO term: transcription factor TFIIIC complex
A heterotrimeric transcription factor complex that is involved in regulating transcription from RNA polymerase III (Pol III) promoters. TFIIIC contains three conserved subunits that associate with the proximal Pol III promoter element, and additional subunits that associate with sequence elements downstream of the promoter and are more diverged among species. It also functions as a boundary element to partition genome content into distinct domains outside Pol III promoter regions.
Identifier: GO:0000127
Parent terms: is a RNA polymerase III transcription regulator complex
